KLHL4 (Homo sapiens): relations recorded in MSigDB transcription factor motif sets

KLHL4 has its expression controlled by CDC5L; GATA1; HOXA9; LEF1; MAZ; MEIS1; PCBP1; VSX1.